Set: LKB1
Species: Homo sapiens
Database: Harmonizome dataset Kinase Library Serine Threonine Kinome Atlas
Description: serine/threonine kinase 11. This gene, which encodes a member of the serine/threonine kinase family, regulates cell polarity and functions as a tumor suppressor. Mutations in this gene have been associated with Peutz-Jeghers syndrome, an autosomal dominant disorder characterized by the growth of polyps in the gastrointestinal tract, pigmented macules on the skin and mouth, and other neoplasms. Alternate transcriptional splice variants of this gene have been observed but have not been thoroughly characterized. [provided by RefSeq, Jul 2008] (NCBI Entrez Gene Database, 6794)
Set type: kinase
Association: substrate-kinase associations from high-thorughput phosphoproteomics data
Measurement: protein phosphorylation by PSPA

Genes (100):
AGFG1, KIAA1671, ATXN2L, SIK3, SIK2, CCDC88A, NUAK2, FGD4, FBRSL1, DTL, ELF1, TMEM245, PDLIM7, MICALL1, EIF4G2, TACC3, IRS1, HAUS6, MYCT1, ATN1, EP300, AP3D1, EP400, NF1, KHDRBS1,
MECP2, TRIP12, SFPQ, RBMS1, TUBA4A, TAF1C, PELI2, LPIN2, KCNQ1, YAP1, MRTFB, CEP135, PHLDB1, ORC1, AAK1, TUBA3E, TUBA3D, VIRMA, BICD2, ARGLU1, PLEKHA5, FLJ22184, SLC12A7, SLC12A2, KNOP1,
TCOF1, EPHA3, PLCL2, CDCA8, PHLPP1, ZNF148, EEF1D, C5orf24, PRKDC, ESYT2, ZC3H13, CARMIL2, CXorf49B, SSX2IP, PSMB1, SYT6, SORBS3, EOMES, CCDC71, ABI1, TUBA1C, TUBA1B, TUBA1A, RBBP8NL, SRRM1,
SRRM2, PPIP5K1, IRX2, MED1, TSC2, CTTN, MELK, TENM4, PRKAA2, PRKAA1, MANEAL, NUMB, DMWD, TARDBP, RAI1, AURKB, CASS4, TRRAP, NAV2, PRPF6, PCYT1A, GSK3A, ITPKB, CDC25B, CCDC9B
